# partial central choroid dystrophy

Organism: Mus musculus
Source: Alliance of Genome Resources disease annotations
Evidence codes: TAS traceable author statement

Associated genes (1):
- Prph2 (peripherin 2): implicated, TAS (Prph2<em1Sal>) PMID:37914688

Identifier: DOID:9822
Synonyms: central areolar choroidal dystrophy; central areolar choroid dystrophy; partial central choroidal dystrophy
Parent terms: is a hereditary choroidal atrophy
